Organism: Homo sapiens
Source: DSigDB
Evidence: kinase inhibitor profiling, GSK panel

Targets (1):
- ERBB4 (erb-b2 receptor tyrosine kinase 4): 13.08% of control activity at 0.1uM; 13.65% of control activity at 1uM

Compound: GSK259178A
